Organism: Homo sapiens
Source: DSigDB
Evidence: ChEMBL activity

Targets (8):
- AKT1 (AKT serine/threonine kinase 1)
- CYP1A2 (cytochrome P450 family 1 subfamily A member 2)
- CYP2C19 (cytochrome P450 family 2 subfamily C member 19)
- CYP2C9 (cytochrome P450 family 2 subfamily C member 9)
- CYP2D6 (cytochrome P450 family 2 subfamily D member 6 (gene/pseudogene))
- CYP3A4 (cytochrome P450 family 3 subfamily A member 4): Potency 10000.0 nM
- EHMT2 (euchromatic histone lysine methyltransferase 2): Potency 15848.9 nM
- SMN1; SMN2: Potency 15848.9 nM

Compound: lovastatin
